# SLC6A4

Organism: Homo sapiens
Source: miEAA, miRTarBase mature

microRNAs (76):
hsa-miR-6825-5p, hsa-miR-5088-3p, hsa-miR-6507-3p, hsa-miR-619-5p, hsa-miR-520g-3p, hsa-miR-4731-5p, hsa-miR-520c-3p, hsa-miR-3158-5p, hsa-miR-186-3p, hsa-miR-372-3p, hsa-miR-5702, hsa-miR-20b-5p, hsa-miR-7156-3p, hsa-miR-302a-3p, hsa-miR-24-3p, hsa-miR-520e-3p, hsa-miR-93-5p, hsa-miR-520b-3p, hsa-miR-519d-3p, hsa-miR-335-5p, hsa-miR-491-5p, hsa-miR-17-5p, hsa-miR-5590-3p, hsa-miR-6890-3p, hsa-miR-135a-5p,
hsa-miR-1205, hsa-miR-302d-3p, hsa-miR-17-3p, hsa-miR-302e, hsa-miR-6749-3p, hsa-miR-302c-3p, hsa-miR-6763-5p, hsa-miR-150-5p, hsa-miR-544a, hsa-miR-1184, hsa-miR-520d-3p, hsa-miR-6504-3p, hsa-miR-106b-5p, hsa-miR-520a-3p, hsa-miR-7151-3p, hsa-miR-520h, hsa-miR-3175, hsa-miR-526b-3p, hsa-miR-20a-5p, hsa-miR-509-3-5p, hsa-miR-141-5p, hsa-miR-3934-5p, hsa-miR-16-5p, hsa-miR-3150a-3p, hsa-miR-4691-5p,
hsa-miR-5589-5p, hsa-miR-509-5p, hsa-miR-3130-3p, hsa-miR-3678-3p, hsa-miR-106a-5p, hsa-miR-373-3p, hsa-miR-512-3p, hsa-miR-1343-5p, hsa-miR-4418, hsa-miR-5089-5p, hsa-miR-302b-3p, hsa-miR-6792-3p, hsa-miR-939-5p, hsa-miR-6766-5p, hsa-miR-552-3p, hsa-miR-142-5p, hsa-miR-4287, hsa-miR-4685-3p, hsa-miR-937-5p, hsa-miR-6878-5p, hsa-miR-1264, hsa-miR-1237-3p, hsa-miR-6506-5p, hsa-miR-2467-3p, hsa-miR-92a-2-5p,
hsa-miR-6756-5p
